L-DOPA
Homo sapiens, Harmonizome dataset DrugBank Drug Targets

An optically active form of dopa having L-configuration. Used to treat the stiffness, tremors, spasms, and poor muscle control of Parkinson's disease (Chemical Entities of Biological Interest Ontology, CHEBI_15765)

Link: http://www.drugbank.ca/drugs/DB01235
Set type: drug
Association: protein-drug associations by manual literature curation
Measurement: association by literature curation

Genes (10):
SLC7A5, SLC7A8, DRD3, DRD5, DRD4, SLC15A1, SLC16A10, DRD2, DRD1, DDC
